Faf1
Mus musculus, miEAA, miRTarBase mature

microRNAs (4):
mmu-miR-1192, mmu-miR-124-3p, mmu-miR-494-3p, mmu-miR-495-3p
